Organism: Homo sapiens
Source: miEAA, NPInter mature

microRNAs (32):
- hsa-miR-1306-3p
- hsa-miR-15b-5p
- hsa-miR-19b-1-5p
- hsa-miR-2115-3p
- hsa-miR-2116-3p
- hsa-miR-22-3p
- hsa-miR-223-3p
- hsa-miR-224-5p
- hsa-miR-26b-3p
- hsa-miR-296-3p
- hsa-miR-30c-1-3p
- hsa-miR-30c-2-3p
- hsa-miR-32-3p
- hsa-miR-338-3p
- hsa-miR-346
- hsa-miR-370-3p
- hsa-miR-371a-3p
- hsa-miR-382-5p
- hsa-miR-409-5p
- hsa-miR-4458
- hsa-miR-449b-3p
- hsa-miR-4500
- hsa-miR-4735-5p
- hsa-miR-493-5p
- hsa-miR-506-3p
- hsa-miR-520a-3p
- hsa-miR-520f-3p
- hsa-miR-608
- hsa-miR-665
- hsa-miR-744-3p
- hsa-miR-9-5p
- hsa-miR-98-5p

microRNA set: QARS
